# nilotinib

Organism: Homo sapiens
Source: DrugCentral

Targets (72):
- ABL1 (ABL proto-oncogene 1, non-receptor tyrosine kinase): inhibitor; mechanism of action; pKd 8.44; kinase
- ABL2 (ABL proto-oncogene 2, non-receptor tyrosine kinase): pKd 7.59; kinase
- BCR (BCR activator of RhoGEF and GTPase): pIC50 9.48; kinase
- BLK (BLK proto-oncogene, Src family tyrosine kinase): pKd 6.3; kinase
- BMX (BMX non-receptor tyrosine kinase): pKi 5.318; kinase
- BRAF (B-Raf proto-oncogene, serine/threonine kinase): pKd 6.24; kinase
- CA1 (carbonic anhydrase 1): pKi 7.53; enzyme
- CA12 (carbonic anhydrase 12): pKi 6.52; enzyme
- CA14 (carbonic anhydrase 14): pKi 6.65; enzyme
- CA2 (carbonic anhydrase 2): pKi 8.39; enzyme
- CA3 (carbonic anhydrase 3): pKi 6.35; enzyme
- CA4 (carbonic anhydrase 4): pKi 6.35; enzyme
- CA5A (carbonic anhydrase 5A): pKi 5.26; enzyme
- CA5B (carbonic anhydrase 5B): pKi 4.83; enzyme
- CA6 (carbonic anhydrase 6): pKi 6.34; enzyme
- CA7 (carbonic anhydrase 7): pKi 7; enzyme
- CA9 (carbonic anhydrase 9): pKi 7.38; enzyme
- CDC42BPB (CDC42 binding protein kinase beta): pKd 6.04; kinase
- CLK1 (CDC like kinase 1): pKd 5.68; kinase
- CLK4 (CDC like kinase 4): pKd 5.15; kinase
- CSF1R (colony stimulating factor 1 receptor): pKd 7.35; kinase
- CSK (C-terminal Src kinase): pKd 5.62; kinase
- DDR1 (discoidin domain receptor tyrosine kinase 1): pKd 8.96; kinase
- DDR2 (discoidin domain receptor tyrosine kinase 2): pKd 8.22; kinase
- EPHA1 (EPH receptor A1): pKd 6.23; kinase
- EPHA2 (EPH receptor A2): pKd 6.64; kinase
- EPHA3 (EPH receptor A3): pKd 6.96; kinase
- EPHA4 (EPH receptor A4): pKd 6.48; kinase
- EPHA5 (EPH receptor A5): pKd 5.72; kinase
- EPHA6 (EPH receptor A6): pKd 6.19; kinase
- EPHA8 (EPH receptor A8): pKd 7.43; kinase
- EPHB1 (EPH receptor B1): pKd 5.89; kinase
- EPHB2 (EPH receptor B2): pKd 6.19; kinase
- EPHB3 (EPH receptor B3): pKd 6; kinase
- EPHB4 (EPH receptor B4): pKd 6.14; kinase
- EPHB6 (EPH receptor B6): pKd 6.3; kinase
- FGFR1 (fibroblast growth factor receptor 1): pKi 5.096; kinase
- FGFR2 (fibroblast growth factor receptor 2): pKi 5.141; kinase
- FGR (FGR proto-oncogene, Src family tyrosine kinase): pKd 6.49; kinase
- FLT3 (fms related receptor tyrosine kinase 3): pKd 4.4; kinase
- FRK (fyn related Src family tyrosine kinase): pKd 7.07; kinase
- FYN (FYN proto-oncogene, Src family tyrosine kinase): pKd 5.8; kinase
- HCK (HCK proto-oncogene, Src family tyrosine kinase): pKd 6.41; kinase
- INSR (insulin receptor): pKi 5.387; kinase
- JAK2 (Janus kinase 2): pKi 5.069; kinase
- KIT (KIT proto-oncogene, receptor tyrosine kinase): pKd 7.77; kinase
- LCK (LCK proto-oncogene, Src family tyrosine kinase): pKd 7.33; kinase
- LYN (LYN proto-oncogene, Src family tyrosine kinase): pKd 7; kinase
- MAP2K5 (mitogen-activated protein kinase kinase 5): pKd 6.72; kinase
- MAP3K20 (mitogen-activated protein kinase kinase kinase 20): pKd 7.96; kinase
- MAP4K1 (mitogen-activated protein kinase kinase kinase kinase 1): pKd 6.05; kinase
- MAPK10 (mitogen-activated protein kinase 10): pKd 5.7; kinase
- MAPK11 (mitogen-activated protein kinase 11): pKd 7.44; kinase
- MAPK14 (mitogen-activated protein kinase 14): pKd 6.34; kinase
- MAPK8 (mitogen-activated protein kinase 8): pKd 6.35; kinase
- MAPK9 (mitogen-activated protein kinase 9): pKd 5.24; kinase
- NQO2 (N-ribosyldihydronicotinamide:quinone dehydrogenase 2): pIC50 6.42; enzyme
- NTRK2 (neurotrophic receptor tyrosine kinase 2): pKd 6.31; kinase
- NTRK3 (neurotrophic receptor tyrosine kinase 3): pKd 6.22; kinase
- PDGFRA (platelet derived growth factor receptor alpha): pKd 7.13; kinase
- PDGFRB (platelet derived growth factor receptor beta): pKd 7.8; kinase
- PIP4K2C (phosphatidylinositol-5-phosphate 4-kinase type 2 gamma): pKd 5.06; kinase
- RAF1 (Raf-1 proto-oncogene, serine/threonine kinase): pKd 5.41; kinase
- RET (ret proto-oncogene): pKd 6.06; kinase
- SRC (SRC proto-oncogene, non-receptor tyrosine kinase): pKd 5.72; kinase
- STK10 (serine/threonine kinase 10): pKd 5.17; kinase
- TAOK1 (TAO kinase 1): pKd 5.33; kinase
- TAOK3 (TAO kinase 3): pKd 5.77; kinase
- TEK (TEK receptor tyrosine kinase): pKd 6; kinase
- TIE1 (tyrosine kinase with immunoglobulin like and EGF like domains 1): pKd 6; kinase
- TNNI3K (TNNI3 interacting kinase): pKd 6.44; kinase
- YES1 (YES proto-oncogene 1, Src family tyrosine kinase): pKd 5.96; kinase
